# positive regulation of miRNA metabolic process (GO:2000630)

Organism: Homo sapiens
Source: miEAA, GO Annotations indirect mature

microRNAs (77):
hsa-miR-1236-3p, hsa-miR-6859-5p, hsa-miR-3919, hsa-miR-6791-5p, hsa-miR-877-5p, hsa-miR-339-3p, hsa-miR-599, hsa-let-7b-5p, hsa-miR-324-5p, hsa-miR-1303, hsa-miR-4797-5p, hsa-miR-146b-5p, hsa-miR-3916, hsa-miR-3154, hsa-miR-6883-3p, hsa-miR-9-5p, hsa-miR-6849-3p, hsa-miR-320a-3p, hsa-miR-663a, hsa-miR-4292, hsa-miR-1908-3p, hsa-miR-199a-5p, hsa-miR-4300, hsa-miR-138-5p, hsa-miR-8082,
hsa-miR-541-3p, hsa-miR-16-5p, hsa-miR-3134, hsa-miR-181a-5p, hsa-miR-615-3p, hsa-miR-1261, hsa-miR-146a-5p, hsa-miR-1268b, hsa-miR-143-3p, hsa-miR-6077, hsa-miR-4467, hsa-miR-591, hsa-miR-373-3p, hsa-miR-5000-3p, hsa-miR-4632-3p, hsa-miR-4436a, hsa-miR-6866-5p, hsa-miR-508-3p, hsa-miR-155-5p, hsa-miR-15a-5p, hsa-miR-1199-3p, hsa-miR-96-5p, hsa-miR-3125, hsa-miR-654-5p, hsa-miR-1268a,
hsa-miR-181d-5p, hsa-miR-6770-5p, hsa-let-7a-5p, hsa-miR-920, hsa-miR-9-3p, hsa-miR-6726-5p, hsa-miR-7-5p, hsa-miR-3161, hsa-miR-7515, hsa-miR-30e-5p, hsa-miR-186-5p, hsa-miR-92a-3p, hsa-miR-6720-5p, hsa-miR-124-3p, hsa-miR-21-5p, hsa-miR-6512-3p, hsa-miR-3162-3p, hsa-miR-3160-3p, hsa-miR-585-3p, hsa-miR-642b-5p, hsa-miR-6786-5p, hsa-miR-34a-5p, hsa-miR-6770-3p, hsa-miR-26b-5p, hsa-miR-4534,
hsa-miR-139-5p, hsa-miR-5591-5p
